Transcription factor: FOXD4L5 (forkhead box D4 like 5)
Species: Homo sapiens
Database: ChEA3 tissue library, fibroblast
Content: genes co-expressed with the factor in samples of this tissue

Co-expressed genes (300):
NWD2 USP17L7 C3P1 CT476828.20 CHST5 SPATA31D5P KCNJ1 MARVELD2 RPGRIP1 CACNG2 RAD54L2 AC009299.4 WNT3 KLF2P4 AHDC1 RNASEH2B CD47 PAX5 CT476828.21 CT476828.5 RBMXL3 AC073055.2 NLGN3 RP11-261B23.2 RP11-321E2.2
DNAI2 OR6C2 OR5H1 ECM1P1 REXO1L5P NEUROD1 SSX6P USP17L11 SPATA31E2P RUNX3 NBPF4 PAK3 PDGFA DUX4L19 PDYN CDC27P1 RESP18 OSBPL9P4 ERCC4 PRLHR AC004899.3 GPR6 ZNF100 MTND4P31 AC068042.1
SLC6A5 TCP10L2 USP49 LRIT1 TEKT1 AC068279.3 MROH4P GRIN2B LIPF SLC17A3 SYT14 LOXHD1 SLC9B1P2 SRCIN1 APOBEC1 FAM47B SLC22A24 NLRP6 PPP1R26P4 GPR85 RP11-93O17.2 OR4E1 BNIP5 FGF8 MYO9A
DRD5P2 DEFB132 PTCD2P2 TGM7 OR10D5P OR5BR1P OR10J9P CXCR2P1 RP11-54P19.1 APOA5 ACTG1P22 KCNA6 DUX4L26 RP11-111A24.2 SLC22A8 MTND1P5 RP11-49K24.9 DSPP RCBTB2P1 AC079355.1 PPP4R3C NXF4 CPNE6 ATP7A TLX1
CICP11 AL513523.1 AL513523.2 ZNF971P CTNNA3 MAP3K19 ROCK1P1 SLC6A7 CTC-429C10.7 RP11-43P5.1 AC005758.1 MTND1P31 TRBV21-1 CRISP1 OR5AK2 MTND4P23 TTC7B CENPIP1 AF146191.8 OR10J5 ADH6 RP11-536C10.10 REXO1L12P NTF6G CES3
CICP20 OR5K3 MGAT4D TLR12P CYP2C19 IGFL1P2 MS4A13 RALYL MUC2 MC3R TIAL1 OR2Y1 RP11-404F10.6 SERPINA7 AC090505.5 GOLGA8CP CCER1 REXO1L3P MAGEB4 AF121897.4 RP11-308D16.2 RP11-113I24.1 SLC66A2P1 RPSAP34 GRIN2A
CTSLP2 MIOXP1 LACTBL1 KIAA1210 OR3A3 OR6P1 NLRP13 RP11-81M19.1 UMOD FAM90A15 CT47A12 C18orf63 BPIFB6 OR5B19P NATP TRBV7-8 CDKAL1 RPL12P45 RP11-542E6.3 RP11-473P24.2 RP11-795A2.2 FABP5P14 FAM90A12 TRPC2 OR2Z1
PKHD1 KRTAP6-3 TRIM51HP CH17-128G5.1 USP17L6P ABC9-43961700F1.1 OR1G1 ITIH6 RP11-375N15.1 MTCO1P1 REXO1L1P OR51S1 TRPM4 CST9 OR5B2 RP11-321E2.8 CTC-344H19.6 CTD-2525I3.8 OR51B8P MROH5 CETN1 CH507-254M2.4 SIGLECL1 RP11-87O11.1 CICP18
OR4P1P RP11-216M21.9 SENP2 AGGF1P7 OR2L5 MYOG ADAM7 RAD51C NF1P9 RP11-96L14.8 BPIFB2 DCUN1D3 TNFRSF13C OR5M8 ZNF804B OR4K1 RP11-59E19.3 TCP10L3 SPATA31A1 AQP12B FAM90A24 CCDC187 TGM4 MAGEB16 SPATA31E3P
AC002069.6 RP11-90K18.1 PPM1N C10orf67 KRTAP21-1 CR392000.1 TRIM53AP GRK1 VCX3A RP11-382F24.1 SNX33P1 OR6C5P LPA C11orf42 AC004022.8 FAM187B PHF2P2 CFAP47 CNKSR2 OR4A4P ABCC8 AC009541.1 BCDIN3D CD1E SLC16A1P1
OR8G2P TRPC7 GOLGA8J NEU4 RP11-535N6.2 TIFAB ELOBP3 TEX47 FGFR3P5 KRTAP10-3 FAM90A17 PRAMEF25 OR4B1 NOBOX RP11-424I3.1 VN1R36P TRIM51BP USP17L22 OR10Z1 NLRP2B KRTAP11-1 RP11-618M23.1 DCDC2C GABRR3 IGLV3-32
RP11-228O6.2 OR5BL1P RP5-937E21.1 FAM8A2P SRIP1 CTD-3051L14.14 KRT128P OR13Z3P IL9RP2 MRGPRG WBP1LP1 RAC1P8 OC90 SOCS2P2 RP11-60C6.3 SPTA1 ZNF877P RP11-500M10.1 RP11-497J7.4 AC000362.1 OR4A16 OR7E25P VN1R96P OR4D11 GTF2IP3
